# Autoimmune pancreatitis

Organism: Homo sapiens
Source: DisGeNET, all sources
Class: Disease or Syndrome

Score below 0.1, mostly text-mined (49):
PRSS1, CFTR, HLA-DRB1, ABCF1, AMY2A, CXCL8, SPINK1, SMUG1, FOXP3, ALPI, ALPP, APOA2, CA2, CALCB, CD47, CDKN1A, CTLA4, DOCK3, ENO1, GSTT1, HLA-DOA, HP, HSPE1, IAPP, IFNA1,
IFNA13, IL10, KCNA3, LTA, LTBR, MST1, MT-ATP8, PEBP1, PKD1, MED1, PPBP, SCT, CCL11, SKI, TLR4, AIP, ABCG2, KNTC1, PDPN, TNFSF13B, MAGT1, IL33, RBM45, HT

UMLS: C2609129
